Coxsackievirus B1 (strain Japan): curated Gene Ontology annotations
Source: UniProt-GOA
Evidence codes: ISS sequence or structural similarity

ribonucleoside triphosphate phosphatase activity (molecular function, GO:0017111)
- P08291 (Genome polyprotein): enables, ISS

positive stranded viral RNA replication (biological process, GO:0039690)
- P08291: involved in, ISS

symbiont-mediated activation of host autophagy (biological process, GO:0039520)
- P08291: involved in, ISS

symbiont-mediated suppression of host mRNA export from nucleus (biological process, GO:0039522)
- P08291: involved in, ISS

symbiont-mediated suppression of host translation initiation (biological process, GO:0039606)
- P08291: involved in, ISS

host cell cytoplasm (cellular component, GO:0030430)
- P08291: located in, ISS

host cell nucleus (cellular component, GO:0042025)
- P08291: located in, ISS
